Organism: Danio rerio
Source: FishEnrichr library GO Biological Process GeneRIF
Set type: genes linked to the term through PubMed papers that mention both

Genes (9):
- gcm2 (GCM transcription factor 2)
- ihha (Indian hedgehog signaling molecule a)
- pth1a (parathyroid hormone 1a)
- foxn1 (forkhead box N1)
- pth2 (parathyroid hormone 2)
- shha (sonic hedgehog signaling molecule a)
- pth2ra (parathyroid hormone 2 receptor a)
- ihhb (Indian hedgehog signaling molecule b)
- pth1b (parathyroid hormone 1b)

Gene list: parathyroid gland development (GO:0060017)
